MP_INCREASED_BONE_MINERALIZATION
Mus musculus, MSigDB 2026.2.Mm, Mammalian Phenotype Ontology

increase in the rate at which minerals are deposited into bone

Exact source: MP:0020080

Members (9):
Acp5, Cd68, Cebpb, Gfra4, Il6st, Mepe, Notch2, Slc29a1, Tnfsf11
